microRNA set: GO0000209 protein polyubiquitination
Species: Rattus norvegicus
Database: miEAA, miRWalk GO mature

microRNAs (4):
rno-miR-1-3p, rno-miR-15b-5p, rno-miR-16-5p, rno-miR-21-5p
